# KLF7 (KLF transcription factor 7)

Organism: Homo sapiens
Source: ChEA3 tissue library, all tissues
Content: genes co-expressed with the factor in samples of this tissue

Co-expressed genes (300):
TUBA1A, CRMP1, KLF7P1, NREP, RUFY3, MAP1B, ELAVL4, INA, MLLT11, DCX, ATAT1, TUBB2B, MAP2, RTN1, KLC1, RUNX1T1, CTNNA2, RBFOX2, FXYD6, TUBB3, FNBP1L, DPYSL5, GNG2, ST8SIA2, FEZ1,
REEP1, TUBB2A, TAGLN3, STMN2, NSG1, CLASP2, NCAM1, SCN3A, DRAXIN, KIDINS220, PGAP1, PRMT2, GAP43, NRXN1, GSTA4, ARMCX3, GRIA1, DCLK1, PFN2, JPT1, ACTL6B, KIFAP3, TERF2IP, KIAA0408, CEP170,
MAGED4B, NSG2, ROBO1, OGA, DCC, KIF3C, BASP1, JAKMIP2, DPYSL2, ZC2HC1A, TTC3, TRO, PAK3, PPFIA2, SSBP2, SERINC1, PAK5, GDAP1L1, HSDL1, NOL4L, MAP6, DLX5, AKAP6, DPYSL3, ATCAY,
CADM1, MTSS1, PKIA, BMERB1, FAXC, SYT11, KIF5C, MAPK10, CSRNP3, NMNAT2, PGM2L1, HECW1, PCDHGB6, STMN1, ARMCX4, SRRM4, PXYLP1, WSB1, KALRN, NAV1, RTN3, NRXN3, SOX4, DLX1, TMEM35A,
WDR47, ATL1, SLITRK1, SOX11, DYNC1I2, MYT1L, BLCAP, SESTD1, CELF3, KIF3A, ANKRD12, PHF21B, MAGED1, RUSC2, TCF4, KIF1B, DPYSL4, ZNF462, GRIA2, CCDC184, CLVS2, YWHAQ, CCDC112, CDK5R1, SEPTIN3,
ANK2, CCNI, SGIP1, CD200, RP3-403A15.5, THSD7A, SETBP1, CACNA1E, XPR1, ANKRD36, KIAA1549, GRIA3, ADD2, PAFAH1B1, ELAVL2, CNGB1, RASAL2, PLXNA4, ENO2, GPM6A, RUFY2, AKT3, CLASP1, NAP1L3, MSANTD3-TMEFF1,
ZSWIM6, FBXL2, BEX1, GNG3, NYAP2, FAM110B, CNTNAP2, GDAP1, STX12, CELF5, MAPT, IGFBPL1, NFASC, MAPK8, MYEF2, KLHL9, GRIK2, NOVA1, ZEB2, STMN4, MAGEL2, TRIM2, CELF2, PARP6, SYT4,
MYT1, PLPPR1, KMT2E, KIF21B, BICD1, ATXN7L3B, POU3F2, SLC17A6, AMER2, NFIB, SP9, PJA2, MARCHF6, BAZ2B, DNER, DSCAML1, ELAVL3, KCNQ3, CCSER1, CDH2, ADGRL3, SRGAP3, KCNIP1, RP11-835E18.4, NOL4,
PBX1, DLG2, TMEM169, DNAJC18, POU3F3, PAFAH1B3, BMP3, SCN3B, USP33, GPR12, PTPRD, USP11, PCDH10, XKR4, TP53BP1, DCLK2, GPC2, GPR161, TMEM108, STOX2, MAGED4, ADGRB3, TMEFF1, HDAC2, RSPRY1,
ZFP37, RAB9B, ZFHX4, RUNDC3B, TRIM36, NEXMIF, PPP2R2B, MORN4, UCHL1, ARHGAP21, ZNF821, NGRN, AC008522.1, BCL11A, LRCH2, TANC2, VSTM2A, PNMA1, GSK3B, BCL11B, SLC4A8, SGCB, PCBP4, NRCAM, C14orf132,
BEX4, SPAG9, CCDC88A, ERC1, ABI2, MVB12B, BMPR2, ZNF292, EPHA5, TCAF1, CXADR, LHX4, RALGPS1, MBD5, NHLH1, CHL1, RGMB, KLHL7, DCHS1, PJA1, AC007906.1, ZNF286B, RNF180, FBXL20, EPC1,
NUDT3, NKTR, GAD1, ASXL3, IP6K2, EBF1, CTNND2, DDX6, AK3P3, MAB21L1, PCDHGB7, NTRK3, DNAAF9, CREB1, FMN2, FSD1L, KIF21A, CYRIA, APC, EFR3B, SCRT2, AGPAT4, ANKS1B, TNRC6B, LRRTM2
